Organism: Mus musculus
Source: Alliance of Genome Resources disease annotations
Evidence codes: IEA electronic annotation

Associated genes (1):
- Atp6ap2 (ATPase, H+ transporting, lysosomal accessory protein 2): implicated via orthology, IEA based on ATP6AP2 (Hsa)

Disease: X-linked parkinsonism-spasticity syndrome
A movement disease characterized by slowly progressive development of parkinsonian features and variably penetrant spasticity that has material basis in hemizygous mutation in the ATP6AP2 gene on chromosome Xp11.4.
Identifier: DOID:0112105
Synonyms: X-linked parkinsonism with spasticity; XPDS
Parent terms: is a X-linked recessive disease; is a Parkinsonism
